PAX7
Homo sapiens, miEAA, TransmiR Transcription factors precursor

microRNAs (3):
hsa-mir-12136, hsa-mir-4485, hsa-mir-5188
